negative regulation of cell-matrix adhesion (GO:0001953)
Homo sapiens, miEAA, GO Annotations mature

microRNAs (3):
- hsa-miR-192-5p
- hsa-miR-29c-3p
- hsa-miR-939-5p
